# Etoposide

Organism: Homo sapiens
Source: Enrichr library IDG Drug Targets 2022
Set type: protein targets of a drug or compound
Resource: https://drugcentral.org/

Genes (10):
ABCC1, ALOX15, ABCG2, ABCB1, TOP2B, ABCC6, ABCC3, NR1I2, TOP2A, ABCC2
